Organism: Mus musculus
Source: CellMarker 2.0
Tissue: Kidney
Condition: normal

Marker genes (2):
- Miox (myo-inositol oxygenase): experiment (PMID 35110364)
- Aldob (aldolase B, fructose-bisphosphate): experiment (PMID 35110364)

Cell type: S1/S2 proximal tubule cell, Kidney
Papers: A Comprehensive Immune Cell Atlas of Cystic Kidney Disease Reveals the Involvement of Adaptive Immune Cells in Injury-Mediated Cyst Progression in Mice. Journal of the American Society of Nephrology : JASN 2022 (PMID 35110364)
